Disease: cornea plana
Species: Mus musculus
Database: Alliance of Genome Resources disease annotations
Description: A corneal disease that is characterized by a flat cornea where the radius of curvature is less than 43 D.
Identifier: DOID:0060287
Synonyms: flat cornea
Parent terms: is a corneal disease
Evidence codes: IEA electronic annotation; TAS traceable author statement

Associated genes (1):
- Kera (keratocan): implicated, TAS (Kera<tm1Cyl>) PMID:12665512 | implicated via orthology, IEA based on KERA (Hsa)
